microRNA set: VOPP1
Species: Homo sapiens
Database: miEAA, NPInter mature

microRNAs (8):
- hsa-miR-873-5p
- hsa-miR-320b
- hsa-miR-499a-3p
- hsa-miR-377-3p
- hsa-miR-877-3p
- hsa-miR-15b-5p
- hsa-miR-510-5p
- hsa-miR-324-3p
